nonphotosensitive trichothiodystrophy 6
Homo sapiens, Rat Genome Database disease ontology annotations

A nonphotosensitive trichothiodystrophy that has material basis in homozygous or compound heterozygous mutation in the GTF2E2 gene on chromosome 8p12.

Identifier: DOID:0111872
Synonyms: trichothiodystrophy-6; TTD6
Parent terms: is a autosomal recessive disease; is a nonphotosensitive trichothiodystrophy
Evidence codes: IAGP association of genotype and phenotype

Genes annotated directly (1):
- GTF2E2 (general transcription factor IIE subunit 2): IAGP from ClinVar; IAGP from OMIM; IAGP from ClinVar PMID:25741868; 1 more
